Organism: Macaca mulatta
Source: Gene Ontology annotations
Aspect: biological process
Evidence codes: IBA biological aspect of ancestor

Genes annotated directly (2):
- LLGL1 (LLGL scribble cell polarity complex component 1): involved in, IBA
- LLGL2 (LLGL scribble cell polarity complex component 2): involved in, IBA

Further genes annotated to more specific terms (30):
- NDE1 (nudE neurodevelopment protein 1)
- KAT5 (lysine acetyltransferase 5)
- NUMA1 (nuclear mitotic apparatus protein 1)
- MAPRE1 (microtubule associated protein RP/EB family member 1)
- GPSM1 (G protein signaling modulator 1)
- HTT (huntingtin)
- PAFAH1B1 (platelet activating factor acetylhydrolase 1b regulatory subunit 1)
- ZW10 (zw10 kinetochore protein)
- PKHD1 (PKHD1 ciliary IPT domain containing fibrocystin/polyductin)
- MOS (MOS proto-oncogene, serine/threonine kinase)
- GPSM2 (G protein signaling modulator 2)
- SKA2 (spindle and kinetochore associated complex subunit 2)
- MISP (mitotic spindle positioning)
- CCDC66 (coiled-coil domain containing 66)
- NDEL1 (nudE neurodevelopment protein 1 like 1)
- ITGB1 (integrin subunit beta 1)
- ANKFN1 (ankyrin repeat and fibronectin type III domain containing 1)
- UBXN2B (UBX domain protein 2B)
- DCTN1 (dynactin subunit 1)
- SKA3 (spindle and kinetochore associated complex subunit 3)
- ARHGEF2 (Rho/Rac guanine nucleotide exchange factor 2)
- NSFL1C (NSFL1 cofactor)
- NDC80 (NDC80 kinetochore complex component)
- ENKD1 (enkurin domain containing 1)
- GJA1 (gap junction protein alpha 1)
- HDAC3 (histone deacetylase 3)
- SKA1 (spindle and kinetochore associated complex subunit 1)
- SPDL1 (spindle apparatus coiled-coil protein 1)
- CDK5RAP2 (CDK5 regulatory subunit associated protein 2)
- CENPA (centromere protein A)

GO term: establishment of spindle orientation
Any process that set the alignment of spindle relative to other cellular structures.
Identifier: GO:0051294
Synonyms: orienting of spindle; spindle orientation
Parent terms: is a establishment of spindle localization; part of establishment of cell polarity
Child terms with annotated genes: establishment of mitotic spindle orientation (26); establishment of meiotic spindle orientation (4)
